Amine-derived hormones
Homo sapiens, Harmonizome dataset Reactome Pathways

Link: http://www.reactome.org/PathwayBrowser/#/R-HSA-209776
Set type: pathway
Association: protein-pathway associations from curated pathways
Measurement: association by literature curation

Genes (16):
DDC, DIO1, TSHB, ASMT, TH, TPH2, DBH, IYD, DIO3, SLC5A5, DIO2, PNMT, TPH1, AANAT, CGA, TPO
